# W02G9.3

Organism: Caenorhabditis elegans
Source: WormEnrichr library PPI Hubs BioGRID 2018
Set type: interaction partners of the named gene

Genes (49):
- pas-5 (Proteasome subunit alpha type-5)
- gst-43 (maleylacetoacetate isomerase)
- F23F1.5 (Snurportin-1)
- gst-42 (putative maleylacetoacetate isomerase)
- C25D7.10 (TPT domain-containing protein)
- rpb-8 (putative DNA-directed RNA polymerases I, II, and III subunit RPABC3)
- Y44F5A.1 (WD repeat-containing protein 55)
- air-1 (Aurora kinase)
- mdf-2 (HORMA domain-containing protein;Mitotic spindle assembly checkpoint protein MAD2A)
- rplp-2.1 (Large ribosomal subunit protein P2)
- F42H10.6 (Putative esterase F42H10.6)
- pmk-1 (Mitogen-activated protein kinase pmk-1)
- pbs-6 (Proteasome subunit beta type-1)
- pas-7 (Proteasome subunit alpha type-3)
- hacd-1 (3-hydroxyacyl-CoA dehydrogenase)
- pas-4 (Proteasome subunit alpha type-7)
- anmt-2 (Nicotinamide N-methyltransferase)
- gna-1 (Glucosamine 6-phosphate N-acetyltransferase)
- pqn-54 (Prion-like-(Q/N-rich)-domain-bearing protein)
- ran-1 (GTP-binding nuclear protein ran-1)
- wdr-4 (tRNA (guanine-N(7)-)-methyltransferase non-catalytic subunit)
- rnp-7 (U1 small nuclear ribonucleoprotein 70 kDa)
- rpy-1 (43 kDa receptor-associated protein of the synapse homolog)
- F46H5.3 (putative arginine kinase F46H5.3)
- pas-6 (Proteasome subunit alpha type-1)
- Y106G6H.14 (Osteoclast-stimulating factor 1)
- bcmo-1 (Beta,beta-carotene 9',10'-oxygenase)
- elb-1 (Ubiquitin-like domain-containing protein)
- nxnr-1 (protein-disulfide reductase)
- cdc-37 (Hsp90 chaperone protein kinase-targeting subunit;putative Hsp90 co-chaperone cdc37)
- arf-1 (ADP-ribosylation factor 1-like 2)
- R53.5 (Peroxiredoxin-like 2A)
- mek-1 (Dual specificity mitogen-activated protein kinase kinase mek-1)
- cfim-1 (Cleavage and polyadenylation specificity factor subunit 5)
- lbp-7 (Fatty acid-binding protein homolog 7)
- arrd-7 (Arrestin C-terminal-like domain-containing protein)
- pas-2 (Proteasome subunit alpha type-2)
- skr-10 (Skp1-related protein)
- ufc-1 (Ubiquitin-fold modifier-conjugating enzyme 1)
- mkk-4 (MAP kinase kinase mkk-4)
- inso-1 (BTB domain-containing protein)
- ebp-2 (Calponin homology domain-containing protein)
- mpk-1 (Mitogen-activated protein kinase mpk-1)
- sma-3 (Dwarfin sma-3)
- tdo-2 (Tryptophan 2,3-dioxygenase)
- uaf-1 (Splicing factor U2AF 65 kDa subunit)
- ubq-2 (Ubiquitin)
- trpp-3 (Trafficking protein particle complex subunit 3 homolog)
- F46C5.9 (WD_REPEATS_REGION domain-containing protein)
